microRNA set: ACCCGGC
Species: Homo sapiens
Database: miEAA, miRBase Seed family mature

microRNAs (1):
- hsa-miR-941
